Organism: Homo sapiens
Source: TFLink, small- and large-scale evidence (part 1 of 2)

Targets (3685):
AAAS, AARS1, AASS, ABAT, ABCA12, ABCA3, ABCA5, ABCB11, ABCB9, ABCC1, ABCC11, ABCC2, ABCC5, ABCD2, ABCF3, ABCG1, ABHD12, ABHD12B, ABHD14A-ACY1, ABHD17B, ABHD17C, ABHD18, ABHD4, ABHD8, ABL2,
ABRA, ACAA1, ACACA, ACACB, ACAD10, ACAT1, ACBD3, ACBD6, ACER2, ACKR2, ACOT13, ACOT6, ACOX1, ACOX3, ACP2, ACP3, ACSF2, ACTR10, ACTR3, ACTR5, ACVR1, ACVR1B, ACY1, ACYP1, ADAM11,
ADAM22, ADAM29, ADAM8, ADAMDEC1, ADAMTS18, ADAMTS8, ADAMTSL5, ADARB1, ADAT2, ADCK1, ADCK2, ADCY10, ADCY4, ADCY5, ADD1, ADGB, ADGRB1, ADGRF4, ADGRL1, ADH1C, ADH7, ADIPOQ, ADIRF, ADK, ADM,
ADM2, ADNP, ADORA1, ADRM1, AEBP2, AFAP1, AFF1, AFF4, AFG3L2, AGA, AGFG2, AGMAT, AGPAT1, AGPAT2, AGPAT3, AHCY, AHCYL2, AHNAK, AHRR, AHSA1, AHSA2P, AIFM1, AIFM2, AIMP1, AIMP2,
AIPL1, AIRE, AK2, AK6, AK7, AKAP5, AKAP6, AKAP7, AKAP8, AKAP9, AKR1D1, ALCAM, ALDH5A1, ALDH6A1, ALG1, ALG11, ALG2, ALG3, ALG5, ALKBH1, ALLC, ALMS1, ALOX5AP, ALOXE3, ALPK1,
AMFR, AMN1, AMPD1, ANAPC13, ANAPC2, ANG, ANGPTL4, ANGPTL8, ANKDD1A, ANKH, ANKHD1, ANKHD1-EIF4EBP3, ANKIB1, ANKRA2, ANKRD1, ANKRD16, ANKRD17, ANKRD2, ANKRD23, ANKRD27, ANKRD34A, ANKRD39, ANKRD40CL, ANKRD46, ANKRD50,
ANKRD63, ANKS1A, ANKS1B, ANKUB1, ANKZF1, ANO6, ANO8, ANP32E, ANXA11, ANXA4, ANXA6, ANXA9, AOPEP, AP1AR, AP1S2, AP3B1, AP3M1, AP3S1, AP4B1, AP4E1, AP4M1, AP5B1, AP5Z1, APAF1, APC2,
APCDD1, APEX1, APOBEC4, APOL3, APOOL, APPBP2, AQP5, AQP7, AR, ARAF, ARAP2, ARB2A, AREG, ARF3, ARF6, ARFGEF2, ARFGEF3, ARFIP1, ARFRP1, ARG2, ARHGAP11A, ARHGAP12, ARHGAP21, ARHGAP24, ARHGAP33,
ARHGAP39, ARHGAP4, ARHGAP45, ARHGEF16, ARHGEF19, ARHGEF2, ARHGEF38, ARID2, ARID3A, ARIH2, ARL2BP, ARL4A, ARL6, ARL6IP6, ARL8B, ARMC10, ARMC2, ARMCX2, ARMH3, ARMH4, ARNT, ARNT2, ARPC1B, ARPC2, ARPC5,
ARRDC2, ARRDC4, ARSD, ART4, ART5, ARV1, ASAP1, ASCC3, ASF1A, ASPG, ASS1, ASXL1, ATAD1, ATAD2, ATAD2B, ATAD3A, ATF1, ATF6, ATF7, ATF7-NPFF, ATG12, ATG13, ATG2B, ATG4D, ATG7,
ATG9B, ATL2, ATOSB, ATP10D, ATP11A, ATP11B, ATP13A2, ATP13A4, ATP2C2, ATP5F1E, ATP5F1EP2, ATP5MG, ATP5PB, ATP5PD, ATP6AP1L, ATP6AP2, ATP6V0A1, ATP6V0A2, ATP6V0A4, ATP6V0D1, ATP6V0D2, ATP6V0E1, ATP6V0E2, ATP6V1A, ATP6V1B1,
ATP6V1C1, ATP6V1D, ATP6V1E2, ATP6V1G1, ATP8B1, ATP8B3, ATP8B4, ATP9A, ATXN1, ATXN2, ATXN2L, ATXN7, AURKA, AVIL, AVL9, AVPR1A, AXDND1, B3GALNT2, B3GLCT, B3GNT4, B3GNT5, B4GALT3, B4GALT5, B4GALT6, B4GALT7,
B4GAT1, BABAM2, BAD, BAG5, BAG6, BAIAP2, BAIAP2L1, BAIAP2L2, BARD1, BATF, BAX, BAZ1B, BBOF1, BBS12, BCAM, BCAN, BCAR1, BCAR3, BCAS1, BCAS2, BCAS3, BCAS4, BCCIP, BCKDHA, BCKDHB,
BCKDK, BCL10, BCL2L15, BCL3, BCL7B, BCLAF1, BCR, BDKRB2, BEND3, BFSP1, BHLHE40, BICDL1, BIRC3, BIRC6, BIRC7, BLACE, BLCAP, BLM, BLTP3A, BLVRB, BLZF1, BMF, BMP10, BMPR1A, BMS1,
BNC1, BNC2, BNIP1, BOD1, BOD1L1, BOLA3, BOP1, BORCS5, BORCS8, BPI, BPIFB1, BPTF, BRAP, BRD9, BRI3, BRIP1, BRIX1, BRME1, BROX, BRPF3, BRSK2, BRWD1, BSG, BSN, BTAF1,
BTBD1, BTBD10, BTBD18, BTBD19, BTBD9, BTC, BTD, BTG1, BTNL8, BUD31, BZW1, BZW2, C11orf24, C11orf68, C11orf71, C11orf86, C12orf76, C14orf132, C15orf61, C16orf46, C19orf33, C19orf38, C19orf48P, C19orf84, C1orf116,
C1orf162, C1QA, C21orf58, C2CD3, C2orf76, C3orf70, C3orf80, C4orf46, C5AR1, C5AR2, C5orf63, C6orf120, C6orf141, C6orf52, C6orf62, C8orf33, C8orf34, C8orf44, C8orf76, C9orf152, C9orf50, C9orf85, CA12, CA14, CA2,
CA8, CAB39L, CACNA1A, CACNA1B, CACNA1G, CACNA1I, CACNA2D1, CACNB2, CACNG4, CACTIN, CADPS2, CALCOCO2, CALCR, CALHM3, CALM1, CALM2, CALM3, CALU, CAMK2G, CAMK2N1, CAMKK1, CAMLG, CAMSAP2, CAND1, CAND2,
CANX, CAPN11, CAPN2, CAPN7, CAPN8, CAPN9, CAPRIN1, CAPRIN2, CAPS2, CAPZA1, CAPZA2, CARD14, CARMIL1, CASKIN2, CASP6, CASP7, CASP9, CASTOR1, CATSPER4, CAVIN2, CBFB, CBLC, CBLL1, CBLN3, CBR4,
CBX5, CC2D1B, CCAR2, CCDC106, CCDC107, CCDC117, CCDC12, CCDC127, CCDC138, CCDC146, CCDC148, CCDC159, CCDC174, CCDC177, CCDC186, CCDC33, CCDC57, CCDC59, CCDC6, CCDC77, CCDC78, CCDC80, CCDC88C, CCDC90B, CCDC92,
CCDC9B, CCL20, CCM2L, CCN5, CCNA2, CCND1, CCNE1, CCNG1, CCNI, CCNI2, CCNL1, CCNO, CCNP, CCNT1, CCNYL1, CCPG1, CCR3, CCRL2, CCS, CCSER1, CCSER2, CCT4, CD164, CD209, CD22,
CD2AP, CD300LB, CD4, CD46, CD55, CD70, CD99L2, CDC123, CDC25A, CDC26, CDC42SE1, CDC5L, CDCA7L, CDH2, CDH3, CDK12, CDK14, CDK5RAP1, CDKL1, CDKL2, CDKL5, CDKN2AIP, CDKN2D, CDS1, CEBPE,
CELF1, CELF3, CENATAC, CENPA, CENPBD1P, CENPH, CENPN, CENPP, CENPQ, CENPS, CENPS-CORT, CENPU, CEP112, CEP135, CEP15, CEP164, CEP170B, CEP350, CEP76, CEP83, CEP95, CEP97, CERS3, CERS4, CETN3,
CFAP206, CFAP210, CFAP276, CFAP298, CFAP298-TCP10L, CFAP299, CFAP418, CFAP43, CFAP45, CFAP52, CFAP53, CFAP61, CFAP69, CFAP92, CFAP95, CFAP97D1, CFDP1, CFL2, CGGBP1, CHCT1, CHD1L, CHD9, CHDH, CHIC2, CHKA,
CHL1, CHLSN, CHMP5, CHN1, CHP2, CHRM1, CHRNB2, CHRND, CHST12, CHST15, CHST5, CHTF8, CHUK, CHURC1-FNTB, CIAO1, CIAPIN1, CIART, CIB2, CIDEB, CIITA, CIMIP2B, CIP2A, CIRBP, CITED2, CKAP2,
CKS1B, CLASP2, CLCF1, CLCN2, CLCN4, CLCN6, CLDN23, CLDN24, CLDN3, CLDN6, CLEC11A, CLEC14A, CLHC1, CLIC3, CLIC4, CLIP1, CLIP2, CLIP4, CLK1, CLK4, CLMB, CLNS1A, CLPS, CLPTM1, CLPX,
CLSTN1, CLSTN2, CLTB, CLTC, CLU, CMC1, CMC2, CMC4, CMYA5, CNBD2, CNBP, CNGA1, CNOT4, CNOT9, CNPY2, CNR1, CNTNAP2, CNTNAP5, COA8, COG3, COG4, COG7, COIL, COL18A1, COL1A2,
COL6A5, COMMD1, COMMD2, COMMD3-BMI1, COMMD7, COMMD9, COMTD1, COPB2, COPG1, COPS2, COPS3, COPS7B, COPZ2, COQ4, COQ5, COQ7, COQ9, CORO2A, CORO2B, COX11, COX14, COX15, COX16, COX18, COX20,
COX6A1, COX7A2L, COXFA4, CPA6, CPAP, CPLANE1, CPOX, CPPED1, CPQ, CPS1, CPSF1, CPSF2, CPSF4L, CR2, CRACR2B, CRAMP1, CRCT1, CREB3, CREB3L1, CREB3L4, CREG2, CRELD2, CREM, CRIPT, CRKL,
CROT, CRPPA, CRTC3, CRYBA1, CRYBA2, CRYBG2, CS, CSE1L, CSF3, CSKMT, CST3, CST5, CSTA, CSTB, CSTF1, CSTPP1, CTBP2, CTCF, CTDNEP1, CTNNA1, CTNND1, CTNND2, CTNS, CTTNBP2, CUEDC1,
CUL2, CUL9, CUX1, CWC25, CXCL16, CXCL8, CXorf58, CYB561, CYB5A, CYB5D1, CYB5R4, CYBA, CYCS, CYP1A1, CYP24A1, CYP26A1, CYP2C19, CYP2E1, CYP2R1, CYP2U1, CYP3A43, CYP46A1, CYP4B1, CYP4F11, CYP4F22,
CYP4F3, CYP4V2, CYTH1, CYTIP, DAAM1, DAD1, DAO, DAP, DARS2, DBNDD1, DBNL, DBR1, DCAF10, DCAF11, DCAF17, DCAF4, DCLRE1B, DCSTAMP, DCTD, DCTN1, DCTN5, DCTPP1, DCUN1D3, DCUN1D4, DCUN1D5,
DDB2, DDIT3, DDIT4, DDX19A, DDX19B, DDX39B, DDX3X, DDX42, DDX51, DDX54, DDX55, DDX59, DEAF1, DECR1, DEDD, DEF8, DELE1, DENND1B, DENND2C, DENND2D, DENND4B, DENND4C, DENND5B, DENR, DERPC,
DFFA, DGKD, DGLUCY, DGUOK, DHCR24, DHDDS, DHRS13, DHRS3, DHRS4, DHX35, DHX38, DHX40, DHX9, DIDO1, DIP2A, DIPK2A, DIRAS1, DKK1, DLG4, DLL3, DLST, DLX3, DLX4, DMAC2L, DMAP1,
DMBT1, DMKN, DMXL2, DNAAF1, DNAAF10, DNAAF11, DNAAF19, DNAAF6, DNAH3, DNAI4, DNAJB1, DNAJB11, DNAJB9, DNAJC11, DNAJC16, DNAJC19, DNAJC2, DNAJC25, DNAJC25-GNG10, DNAJC27, DNAJC28, DNAJC3, DNAL1, DNASE1L1, DNASE1L2,
DNASE1L3, DNASE2B, DNER, DNM1, DNMT3A, DNMT3B, DNPEP, DOCK4, DOK5, DOK7, DONSON, DOP1B, DPEP2, DPEP2NB, DPH6, DPP7, DPP9, DPY19L1, DPY19L4, DPYSL4, DRAM1, DRAM2, DRAP1, DRC1, DRC10,
DRC2, DRC9, DRG2, DROSHA, DSC2, DSCR4, DSG2, DSN1, DSP, DSTN, DSTYK, DTNA, DTNB, DTWD1, DTYMK, DUS1L, DUSP10, DUSP11, DUSP12, DUSP16, DUSP18, DUSP19, DUSP2, DUSP28, DYNC1LI2,
DYNC2I1, DYNC2I2, DYNLRB2, DYNLT1, DYNLT2B, DYNLT4, DYRK3, DZANK1, DZIP3, E2F2, E2F3, E2F4, E2F6, E2F7, E4F1, EAPP, EBI3, ECHDC3, ECI2, EDDM3A, EDDM3B, EDEM3, EDN1, EEA1, EEF1A1,
EEF1AKMT1, EEF1AKMT4-ECE2, EEF1B2, EEF1D, EEF2K, EEFSEC, EFCAB10, EFCAB14, EFL1, EFNA1, EFNB3, EFTUD2, EGR1, EHBP1L1, EHD4, EIF1AD, EIF2AK1, EIF2AK2, EIF2AK3, EIF2B3, EIF2B4, EIF2D, EIF2S3, EIF3A, EIF4ENIF1,
EIPR1, ELF1, ELF4, ELMO2, ELMO3, ELMOD2, ELOVL2, ELP1, ELP2, EMC1, EMC2, EMC3, EMC4, EMC6, EMC8, EME2, EMG1, EML1, EML3, EML6, EMX1, ENDOV, ENGASE, ENO1, ENPP1,
ENPP3, ENTPD2, ENTPD3, ENY2, EOMES, EP400, EP400P1, EPB41, EPB41L2, EPB41L3, EPC1, EPC2, EPHA1, EPHA6, EPS15, EPS8L2, ERAL1, ERBB2, ERBIN, ERCC6, ERCC6L2, ERFL, ERG28, ERH, ERI2,
ERICH6B, ERLN, ERN1, ERP44, ERVV-1, ESCO1, ESF1, ESR1, ESR2, ESRP1, ESRRA, ESYT3, ETFB, ETHE1, ETNPPL, ETV6, EVL, EWSR1, EXD2, EXD3, EXOC2, EXOC5, EXOC8, EXOSC1, EXOSC4,
EXOSC5, EXTL1, F13A1, F2, F7, F8, FAABTP, FABP3, FABP7, FADS1, FAHD2A, FAM107A, FAM110C, FAM114A2, FAM131A, FAM13A, FAM13C, FAM151B, FAM161A, FAM161B, FAM162A, FAM168A, FAM187A, FAM193A, FAM193B,
FAM199X, FAM220A, FAM227B, FAM228B, FAM234A, FAM237A, FAM24B, FAM3C, FAM43B, FAM53C, FAM86C1P, FANCA, FANCB, FANCC, FANCD2, FANCD2OS, FANCE, FANCL, FANCM, FARS2, FARSB, FASN, FASTKD1, FASTKD3, FASTKD5,
FAT2, FBXL13, FBXL16, FBXL17, FBXL3, FBXL5, FBXO17, FBXO22, FBXO24, FBXO27, FBXO28, FBXO33, FBXO36, FBXO4, FBXO45, FBXW11, FCHO2, FDPS, FDX2, FEM1B, FFAR3, FGD1, FGD6, FGF22, FGF9,
FGGY, FHDC1, FHIP1A, FIGN, FILIP1L, FIMP1, FITM2, FKBP15, FKBP3, FKBP7, FKBP9, FKTN, FLT3, FLVCR2, FLYWCH2, FMC1, FMN1, FMR1, FNBP1, FNBP4, FNDC8, FOS, FOXA1, FOXC1, FOXK2,
FOXN2, FOXO6, FRA10AC1, FREM2, FRRS1L, FRS2, FSCN1, FSIP1, FST, FSTL5, FUCA1, FUCA2, FUNDC1, FUS, FUT2, FUT5, FUT7, FUT9, FXYD3, FZD1, FZD5, G2E3, GAB1, GABARAP, GABARAPL1,
GABPB1, GABPB2, GABRA6, GADD45GIP1, GALK1, GALNT1, GALNT18, GALNT2, GALNT4, GAMT, GAPDH, GAPDHS, GAPVD1, GAS2, GAS2L1, GAS2L3, GAS6, GATA2, GATA6, GATB, GATC, GCA, GCFC2, GCH1, GCHFR,
GCN1, GCNT7, GDF15, GDNF, GDPD1, GDPD3, GDPGP1, GEMIN6, GEMIN7, GET4, GFER, GFRA3, GGA1, GGA3, GGCT, GGCX, GGPS1, GGT6, GIGYF2, GIMAP1, GIMAP1-GIMAP5, GIN1, GIPC1, GIPR, GIT1,
GLA, GLCCI1, GLDN, GLIPR1L2, GLOD5, GLS, GLT8D2, GLTP, GLUD1, GMDS, GMEB2, GMNC, GMPS, GNA14, GNG13, GNG3, GNG5, GOLGA2, GOLGA5, GOLGA7B, GOLGB1, GOLM2, GORAB, GOSR2, GOT1,
GOT2, GPATCH11, GPATCH2, GPATCH3, GPATCH4, GPATCH8, GPBP1L1, GPC6, GPCPD1, GPER1, GPR108, GPR137, GPR137B, GPR157, GPR160, GPR37, GPR39, GPR52, GPR87, GPRIN2, GPX3, GPX4, GRAMD1A, GRAMD4, GRB2,
GRB7, GRID2IP, GRK2, GRK4, GRN, GRWD1, GSAP, GSN, GSPT1, GSTCD, GSTM3, GSTM4, GSTP1, GTF2A1, GTF3C1, GTF3C3, GTF3C4, GTPBP3, GTPBP8, GTSF1L, GUCA2A, GUCA2B, GUSB, GXYLT1, GYS2,
GZF1, H1-2, H2AC11, H2AC18, H2BC11, H2BC15, H2BC4, H2BC9, H3C1, H4C1, HAAO, HACE1, HACL1, HADHA, HADHB, HAGH, HAPSTR1, HARBI1, HBA1, HBP1, HCAR1, HCN1, HCN2, HDAC1, HDGF,
HEATR6, HEBP2, HECTD1, HECTD4, HEG1, HELQ, HELZ, HERC1, HERC5, HES1, HES7, HEXIM2, HEY1, HGD, HHIP, HIBCH, HIF1A, HIGD1A, HIGD2A, HIGD2B, HIKESHI, HILPDA, HINT3, HIP1, HJV,
HK1, HLCS, HMBS, HMCES, HMCN1, HMGA2, HMGB1, HMGB2, HMGN4, HMMR, HNF4G, HNRNPA0, HNRNPA2B1, HNRNPC, HNRNPD, HNRNPH2, HNRNPK, HORMAD1, HOXA13, HOXA2, HOXB1, HOXC10, HOXC6, HOXD12, HPGDS,
HPS3, HRCT1, HS2ST1, HS3ST5, HS6ST2, HSD11B2, HSD17B11, HSP90AB1, HSP90B1, HSPA1A, HSPA1B, HSPA4L, HSPA5, HSPA6, HSPA9, HSPB8, HSPBAP1, HSPE1, HSPE1-MOB4, HTR1D, HTR2A, HTR5A, HTRA2, HUS1, HYOU1,
IBTK, ICE1, ID1, IDE, IDH1, IDH2, IDI1, IFIH1, IFITM2, IFNA2, IFNAR1, IFNGR1, IFRD1, IFT172, IFT38, IFT43, IFT56, IFT70B, IFTAP, IGF2BP1, IGF2BP2, IGFBP4, IGFBP7, IGHMBP2, IGKV2D-40,
IGLV3-12, IGSF9, IKBKG, IL13RA1, IL15, IL17RB, IL19, IL1RAP, IL20, IL24, IL40, IL4R, IL5, IL5RA, IL7R, ILF2, ILF3, ILK, IMPACT, INA, INAVA, INCENP, INF2, ING5, INHA,
INKA2, INO80B, INO80B-WBP1, INO80C, INPP4A, INTS1, INTS11, INTS12, INTS13, INTS14, INTS2, INTS4, INTS5, INVS, IPMK, IPO11, IPO13, IPO4, IQCE, IQCH, IQCK, IQGAP1, IQGAP2, IQGAP3, IQSEC2,
IRF9, IRGQ, IRX4, ISY1, ISYNA1, ITFG2, ITGA11, ITGAV, ITGB3BP, ITGB8, ITIH1, ITK, ITM2B, ITPKC, ITPR1, ITPRIP, ITSN2, IVL, IVNS1ABP, JADE1, JAK1, JAKMIP1, JARID2, JKAMP, JMY,
JRK, JSRP1, JUND, KANK2, KANSL1L, KAT14, KAT6A, KAT7, KATNAL1, KATNAL2, KATNBL1, KBTBD4, KCNE1, KCNF1, KCNG3, KCNH8, KCNIP4, KCNJ11, KCNJ4, KCNJ6, KCNK2, KCNMB2, KCNMB4, KCNN4, KCNQ5,
KCTD10, KCTD11, KCTD16, KCTD20, KCTD3, KCTD5, KCTD6, KDM1A, KDM2A, KDM5B, KDSR, KHDRBS3, KIAA0319, KIAA0513, KIAA0586, KIAA2012, KICS2, KIF11, KIF18A, KIF19, KIF21A, KIF26A, KIF2C, KIN, KLC3,
KLF10, KLF13, KLF3, KLHDC2, KLHDC7A, KLHL20, KLHL35, KLHL42, KLHL8, KLK6, KLRC2, KLRC4-KLRK1, KMT2A, KMT2D, KMT2E, KMT5A, KNL1, KNTC1, KPNA4, KPNA7, KRABD2, KRAS, KREMEN1, KRIT1, KRR1,
KRT13, KRT15, KRT18, KRT19, KRT7, KRT72, KRT80, KRT86, KRTAP5-10, KTN1, LACC1, LAD1, LAMA5, LAMB2, LAMC1, LAMP1, LAMTOR2, LAMTOR4, LAMTOR5, LARP1, LARP1B, LARP7, LASP1, LATS2, LBHD1,
LCN12, LCOR, LCORL, LCP1, LDB3, LDHA, LDHD, LEMD3, LEO1, LETMD1, LGALS1, LGALS3, LGALS3BP, LGR4, LGR6, LHX4, LHX5, LIG4, LIMA1, LIN52, LIN7C, LINC02218, LLPH, LMBR1, LMBR1L,
LMCD1, LMNB1, LMNB2, LMNTD1, LMX1B, LNP1, LNPEP, LNX1, LOC402624, LOC645967, LOXL4, LPAR2, LPCAT3, LPCAT4, LPIN3, LRATD2, LRBA, LRCH1, LRCH3, LRIG2, LRP2BP, LRP3, LRP6, LRPPRC, LRR1,
LRRC15, LRRC23, LRRC25, LRRC28, LRRC31, LRRC45, LRRC4B, LRRC58, LRRC59, LRRC63, LRRC71, LRRC75B, LRRC8E, LRRIQ1, LRRN1, LRTOMT, LSM5, LSR, LTBP3, LTBR, LY6D, LYAR, LYPD6, LYRM4, LYSMD1,
LYZ, LZIC, LZTFL1, MAB21L4, MACROD1, MAD2L1, MADD, MAF, MAG, MAGEB6B, MAGI3, MAMDC4, MAMLD1, MAN1A2, MAN2C1, MANBA, MANEA, MANEAL, MAP1LC3B, MAP2K1, MAP2K2, MAP3K21, MAP3K5, MAP3K8, MAP6D1,
MAP7, MAPK11, MAPK3, MAPK8, MAPK9, MAPKAPK5, MAPRE3, MARCHF10, MARCHF5, MARCHF6, MARCHF7, MARCHF8, MARK3, MARK4, MARVELD1, MAST1, MAT1A, MAT2A, MATCAP2, MAVS, MBD4, MBD5, MBLAC1, MBLAC2, MBOAT1,
MBOAT2, MBTPS2, MCEE, MCF2L2, MCM3AP, MCM9, MCRIP1, MCRIP2, MDFIC, MDH1, MDH2, MDM2, MDN1, MDP1, ME1, MECP2, MED12L, MED13, MED23, MED26, MED29, MED4, MED8, MED9, MEF2A,
MEF2B, MEF2C, MEFV, MEGF9, MELTF, MESP1, MET, METTL16, METTL17, METTL25, METTL26, METTL3, MFAP3, MFAP3L, MFAP4, MFN2, MFSD6, MGARP, MGAT4C, MGAT5, MGME1, MGP, MGRN1, MGST2, MIA2,
MIB1, MICAL1, MICALL1, MICALL2, MICOS10, MICOS10-NBL1, MID1, MID1IP1, MINDY4, MINPP1, MIOS, MIPEP, MIPOL1, MISP, MISP3, MITD1, MIX23, MKKS, MKRN2, MKS1, MLEC, MLH1, MLLT11, MLPH, MLXIP,
MMP15, MMP16, MMP2, MMP8, MMS22L, MMUT, MNAT1, MNT, MOCS1, MOCS3, MOGAT3, MON2, MORN2, MORN5, MPC1, MPC2, MPHOSPH10, MPHOSPH8, MPLKIP, MPZL2, MROH7, MRPL11, MRPL12, MRPL14, MRPL16,
MRPL2, MRPL21, MRPL28, MRPL3, MRPL30, MRPL33, MRPL35, MRPL36, MRPL37, MRPL42, MRPL51, MRPL57, MRPL9, MRPS11, MRPS14, MRPS18C, MRPS2, MRPS21, MRPS23, MRPS25, MRPS28, MRPS30, MRPS31, MRPS33, MRPS5

Transcription factor: NCOA2 (nuclear receptor coactivator 2)
